Gene set: CHEMBL:CHEMBL530049
Species: Homo sapiens
Database: Harmonizome dataset DGIdb Drug Targets 2026
Link: https://dgidb.org/results?searchType=drug&searchTerms=CHEMBL:CHEMBL530049
Set type: drug
Association: protein-drug associations by data aggregation and curation
Measurement: association by data aggregation

Genes (9):
- KLF5 (KLF transcription factor 5)
- RAD54L (RAD54 like)
- HTT (huntingtin)
- ATXN2 (ataxin 2)
- BAZ2B (bromodomain adjacent to zinc finger domain 2B)
- IDH1 (isocitrate dehydrogenase (NADP(+)) 1)
- KDM4A (lysine demethylase 4A)
- TP53 (tumor protein p53)
- GMNN (geminin DNA replication inhibitor)
